Wolman Disease
Rattus norvegicus, PathWhiz, Enrichment Map gene sets

Identifier: PW000487
Note: members projected from human orthologs

Genes (19):
Acat2 Cyp51 Dhcr24 Ebp Fdft1 Fdps Ggps1 Hmgcr Hsd17b7 Idi1 Lipa Lss Msmo1 Mvd Pmvk Sc5d Soat1 Sqle Tm7sf2
